Gene list: SNU201
Species: Homo sapiens
Database: Harmonizome dataset CCLE Cell Line Gene Mutation Profiles
Description: cell line derived from central_nervous_system (Cancer Cell Line Encyclopedia)
Set type: cell line
Association: gene-cell line associations by mutation of gene in cell line
Measurement: gene mutation by hybrid capture sequencing

Genes (85):
RECQL4, PRKCA, GRIA3, ETV1, ADAMTS18, HSPA1B, KLK7, PTEN, CRTC1, PGR, ITGA10, MCM3AP, TEC, LAMA1, RPS6KL1, WDHD1, MAP2K1, STK16, HDAC6, CDKN2C, LRP2, DAPK2, CLTCL1, TP53BP1, PAX3,
AKAP12, PRKDC, ALPK1, HDAC2, PCM1, PMAIP1, NR1H2, ITPR2, ADCK1, KAT6B, MAP3K1, RPS6KA5, VEGFC, MYLK, NEK3, ARFGEF1, CDK11A, STK31, ADAMTSL3, PDE4DIP, NCOA3, TRIP11, ADAM28, HSP90B1, TP53,
TCERG1L, SBK2, MAP3K3, SHC1, EXT2, CDK11B, CACNA1F, CACNB2, GUCY2C, CAMK2A, CTBP2, CASP4, NPRL2, ROBO2, TMEM123, TTN, ZNF276, SLC6A8, PPP3R2, ADGRG4, TRPS1, TP63, FN1, MYC, MAP3K14,
WLS, NCAM1, AAK1, EPHA6, FLNC, PIK3C2A, SULF1, GAB1, NPR1, MAML3
